Organism: Candida dubliniensis CD36
Source: Gene Ontology annotations
Aspect: biological process
Evidence codes: IEA electronic annotation

Genes annotated directly (1):
- CD36_64604 (aspartate/glutamate transporter): acts upstream of or within, IEA

GO term: L-histidine transmembrane import into vacuole
The directed movement of L-histidine into the vacuole across the vacuolar membrane.
Identifier: GO:0090513
Parent terms: is a basic amino acid transmembrane import into vacuole; is a L-histidine transmembrane transport; is a L-histidine transport
